G-rich single-stranded DNA binding
Mus musculus, Gene Ontology annotations

Binding to G-rich, single-stranded DNA.

Identifier: GO:1990955
Parent terms: is a single-stranded DNA binding
Aspect: molecular function
Evidence codes: IDA direct assay; ISO sequence orthology

Genes annotated directly (3):
- Ighmbp2 (immunoglobulin mu DNA binding protein 2): enables, IDA PMID:8493094
- Pot1a (protection of telomeres 1A): enables, ISO
- Pot1b (protection of telomeres 1B): enables, ISO
